Organism: Gallus gallus
Source: miEAA, miRBase Seed family mature

microRNAs (3):
gga-miR-133b gga-miR-133c-3p gga-miR-133a-3p

microRNA set: UGGUCCC
